GO term: tartrate catabolic process
Species: Escherichia coli K-12
Database: Gene Ontology annotations
Description: The chemical reactions and pathways resulting in the breakdown of tartrate.
Identifier: GO:1901276
Synonyms: tartrate breakdown; tartrate catabolism; tartrate degradation
Parent terms: is a carbohydrate catabolic process; is a aldaric acid catabolic process; is a dicarboxylic acid catabolic process; is a tartrate metabolic process
Aspect: biological process
Evidence codes: NAS non-traceable author statement

Genes annotated directly (2):
- ttdA (L(+)-tartrate dehydratase subunit alpha): involved in, NAS PMID:8371115
- ttdB (L(+)-tartrate dehydratase subunit beta): involved in, NAS PMID:8371115

Complexes and other annotated entities (1):
- L-tartrate dehydratase complex: involved in, NAS PMID:8371115
